# medullary thyroid carcinoma

Organism: Homo sapiens
Source: Rat Genome Database disease ontology annotations
Evidence codes: EXP inferred from experiment; IAGP association of genotype and phenotype

A thyroid gland carcinoma that has material basis in parafollicular cells.

Genes annotated directly (2):
- MEN1 (menin 1): IAGP from ClinVar PMID:25741868
- RET (ret proto-oncogene): EXP from CTD PMID:7915165; IAGP from ClinVar PMID:10369718; IAGP from ClinVar PMID:15844786; 3 more

Further genes annotated to more specific terms (3):
- ESR2 (estrogen receptor 2)
- NTRK1 (neurotrophic receptor tyrosine kinase 1)
- PRLR (prolactin receptor)

Identifier: DOID:3973
Synonyms: medullary carcinoma of the thyroid gland; medullary thyroid cancer (MTC); parafollicular cell carcinoma; thyroid gland medullary carcinoma; thyroid medullary cancer; thyroid medullary carcinoma
Parent terms: is a thyroid gland carcinoma; is a Medullary Carcinomas
Child terms with annotated genes: familial medullary thyroid carcinoma (4)
